# G1 to S cell cycle control

Organism: Homo sapiens
Source: Harmonizome dataset WikiPathways Pathways 2024
Set type: pathway
Association: protein-pathway associations from curated pathways
Measurement: association by literature curation

Genes (64):
- ATF6B (activating transcription factor 6 beta)
- ATM (ATM serine/threonine kinase)
- CCNA1 (cyclin A1)
- CCNB1 (cyclin B1)
- CCND1 (cyclin D1)
- CCND2 (cyclin D2)
- CCND3 (cyclin D3)
- CCNE1 (cyclin E1)
- CCNE2 (cyclin E2)
- CCNG2 (cyclin G2)
- CCNH (cyclin H)
- CDC25A (cell division cycle 25A)
- CDC45 (cell division cycle 45)
- CDK1 (cyclin dependent kinase 1)
- CDK2 (cyclin dependent kinase 2)
- CDK4 (cyclin dependent kinase 4)
- CDK6 (cyclin dependent kinase 6)
- CDK7 (cyclin dependent kinase 7)
- CDKN1A (cyclin dependent kinase inhibitor 1A)
- CDKN1B (cyclin dependent kinase inhibitor 1B)
- CDKN1C (cyclin dependent kinase inhibitor 1C)
- CDKN2A (cyclin dependent kinase inhibitor 2A)
- CDKN2B (cyclin dependent kinase inhibitor 2B)
- CDKN2C (cyclin dependent kinase inhibitor 2C)
- CDKN2D (cyclin dependent kinase inhibitor 2D)
- CREB1 (cAMP responsive element binding protein 1)
- CREB3 (cAMP responsive element binding protein 3)
- CREB3L1 (cAMP responsive element binding protein 3 like 1)
- CREB3L3 (cAMP responsive element binding protein 3 like 3)
- CREB3L4 (cAMP responsive element binding protein 3 like 4)
- E2F1 (E2F transcription factor 1)
- E2F2 (E2F transcription factor 2)
- E2F3 (E2F transcription factor 3)
- GADD45A (growth arrest and DNA damage inducible alpha)
- MCM2 (minichromosome maintenance complex component 2)
- MCM3 (minichromosome maintenance complex component 3)
- MCM4 (minichromosome maintenance complex component 4)
- MCM5 (minichromosome maintenance complex component 5)
- MCM6 (minichromosome maintenance complex component 6)
- MCM7 (minichromosome maintenance complex component 7)
- MDM2 (MDM2 proto-oncogene)
- MNAT1 (MNAT1 component of CDK activating kinase)
- MYC (MYC proto-oncogene, bHLH transcription factor)
- MYT1 (myelin transcription factor 1)
- ORC1 (origin recognition complex subunit 1)
- ORC2 (origin recognition complex subunit 2)
- ORC3 (origin recognition complex subunit 3)
- ORC4 (origin recognition complex subunit 4)
- ORC5 (origin recognition complex subunit 5)
- ORC6 (origin recognition complex subunit 6)
- PCNA (proliferating cell nuclear antigen)
- POLA2 (DNA polymerase alpha 2, accessory subunit)
- POLE (DNA polymerase epsilon, catalytic subunit)
- POLE2 (DNA polymerase epsilon 2, accessory subunit)
- PRIM1 (DNA primase subunit 1)
- PRIM2 (DNA primase subunit 2)
- RB1 (RB transcriptional corepressor 1)
- RPA1 (replication protein A1)
- RPA2 (replication protein A2)
- RPA3 (replication protein A3)
- TFDP1 (transcription factor Dp-1)
- TFDP2 (transcription factor Dp-2)
- TP53 (tumor protein p53)
- WEE1 (WEE1 G2 checkpoint kinase)

Link: https://www.wikipathways.org/pathways/WP45.html
